Organism: Mus musculus
Source: Mouse Genome Informatics, Mammalian Phenotype annotations of single-gene genotypes

Genes whose perturbation gives this phenotype (15):
- Slc10a7 (solute carrier family 10 (sodium/bile acid cotransporter family), member 7): Slc10a7<tm1a(EUCOMM)Hmgu>/Slc10a7<tm1a(EUCOMM)Hmgu> PMID:30082715
- Gas1 (growth arrest specific 1): Gas1<tm2Fan>/Gas1<tm2Fan> PMID:17504941
- Tgfb2 (transforming growth factor, beta 2): Tgfb2<tm1Doe>/Tgfb2<tm1Doe> PMID:9217007
- Baz1b (bromodomain adjacent to zinc finger domain, 1B): Baz1b<MommeD10>/Baz1b<MommeD10> PMID:19099580; Baz1b<MommeD10>/Baz1b<+> PMID:19099580
- Dkk1 (dickkopf WNT signaling pathway inhibitor 1): Dkk1<tm1Lmgd>/Dkk1<tm1Lmgd> PMID:11702953
- Scube1 (signal peptide, CUB domain, EGF-like 1): Scube1<tm1Rbya>/Scube1<tm1Rbya> PMID:18303018
- Fgfr2 (fibroblast growth factor receptor 2): Fgfr2<m1Sgg>/Fgfr2<m1Sgg> PMID:20503384
- Tmem107 (transmembrane protein 107): Tmem107<tm1Lex>/Tmem107<tm1Lex> PMID:28954202
- Bmp1 (bone morphogenetic protein 1): Bmp1<tm1Blh>/Bmp1<tm1Blh> PMID:8951074
- Alx4 (aristaless-like homeobox 4): Alx4<M1Yzcm>/Alx4<M1Yzcm> PMID:23979902
- Chuk (conserved helix-loop-helix ubiquitous kinase): Chuk<tm1Mka>/Chuk<tm1Mka> PMID:10195896
- Dlx5 (distal-less homeobox 5): Dlx5<tm1Jlr>/Dlx5<tm1Jlr> PMID:10433912
- Rps6ka3 (ribosomal protein S6 kinase A3): Rps6ka3<tm1.1Kry>/Rps6ka3<tm1.1Kry> PMID:15109498; Rps6ka3<tm1.1Kry>/Rps6ka3<+> PMID:15109498; Rps6ka3<tm1.1Kry>/Y PMID:15109498
- Hcfc1 (host cell factor C1): Hcfc1<em1Poche>/Y PMID:35013307
- Alx1 (ALX homeobox 1): Alx1<tm1Crm>/Alx1<tm1Crm> PMID:8673125

Further genes annotated to more specific terms (13):
- Alpl (alkaline phosphatase, liver/bone/kidney)
- Bnc2 (basonuclin zinc finger protein 2)
- Fgfr3 (fibroblast growth factor receptor 3)
- Gja1 (gap junction protein, alpha 1)
- Itgb1bp1 (integrin beta 1 binding protein 1)
- Lrp5 (low density lipoprotein receptor-related protein 5)
- Lztr1 (leucine-zipper-like transcriptional regulator, 1)
- Mn1 (Mn1 proto-oncogene, transcriptional regulator)
- Nell1 (NEL-like 1)
- Runx2 (runt related transcription factor 2)
- Tbx1 (T-box 1)
- Tnfrsf11b (tumor necrosis factor receptor superfamily, member 11b (osteoprotegerin))
- Wdr19 (WD repeat domain 19)

Phenotype: small parietal bone
reduced size of the paired membranous bones located between the frontal and occipital bones that are large, curved and quadrilateral in outline, articulate with each other at the midline in the sagittal suture, and form most of the superior and lateral aspects of the cranium
Identifier: MP:0004418
Synonyms: decreased parietal bone size; reduced parietal bone size; small parietal bones
Parent terms: is a abnormal parietal bone morphology
Child terms with annotated genes: parietal bone hypoplasia (5); short parietal bone (1); thin parietal bone (7)
